Organism: Homo sapiens
Source: Human Reference Atlas ASCT+B tables
Organ: placenta
References: https://doi.org/10.1016/S0143-4004(05)80438-2; https://doi.org/10.1016/j.ajpath.2014.08.006; https://doi.org/10.1016/j.jim.2003.03.001; https://doi.org/10.1053/plac.2000.0559; https://doi.org/10.1095/biolreprod.106.055244

Gene markers (3):
- KRT7 (keratin 7)
- EGFR (epidermal growth factor receptor)
- TP63 (tumor protein p63)

Cell type: cytotrophoblast, placenta
Located in: chorionic ectoderm (from chorion); chorionic ectoderm (from chorionic plate); cell island
